PID_IL12_STAT4_PATHWAY
Rattus norvegicus, MSigDB C2, Enrichment Map gene sets

Note: members projected from human orthologs

Genes (31):
- Cd247 (Cd247 molecule)
- Cd28 (Cd28 molecule)
- Cd3d (CD3 delta subunit of T-cell receptor complex)
- Cd3e (CD3 epsilon subunit of T-cell receptor complex)
- Cd3g (CD3 gamma subunit of T-cell receptor complex)
- Cd4 (Cd4 molecule)
- Cd80 (Cd80 molecule)
- Cd86 (CD86 molecule)
- Crebbp (CREB binding lysine acetyltransferase)
- Etv5 (ETS variant transcription factor 5)
- Fos (Fos proto-oncogene, AP-1 transcription factor subunit)
- Ifng (interferon gamma)
- Il13 (interleukin 13)
- Il18 (interleukin 18)
- Il18r1 (interleukin 18 receptor 1)
- Il2 (interleukin 2)
- Il2ra (interleukin 2 receptor subunit alpha)
- Irf1 (interferon regulatory factor 1)
- Jun (Jun proto-oncogene, AP-1 transcription factor subunit)
- Mapk8 (mitogen-activated protein kinase 8)
- Mapk9 (mitogen-activated protein kinase 9)
- Pias2 (protein inhibitor of activated STAT, 2)
- Ppp3ca (protein phosphatase 3 catalytic subunit alpha)
- Ppp3cb (protein phosphatase 3 catalytic subunit beta)
- Ppp3r1 (protein phosphatase 3, regulatory subunit B, alpha)
- Prf1 (perforin 1)
- RT1-Da (RT1 class II, locus Da)
- Stat3 (signal transducer and activator of transcription 3)
- Stat4 (signal transducer and activator of transcription 4)
- Tbx21 (T-box transcription factor 21)
- Tgfb1 (transforming growth factor, beta 1)
